Gene list: Pecazine
Species: Homo sapiens
Database: Enrichr library IDG Drug Targets 2022
Set type: protein targets of a drug or compound
Resource: https://drugcentral.org/

Genes (21):
- ADRA2A (adrenoceptor alpha 2A)
- SIGMAR1 (sigma receptor chaperone 1)
- HTR2A (5-hydroxytryptamine receptor 2A)
- CHRM5 (cholinergic receptor muscarinic 5)
- CHRM1 (cholinergic receptor muscarinic 1)
- PGRMC1 (progesterone receptor membrane component 1)
- ADRA1A (adrenoceptor alpha 1A)
- HTR2B (5-hydroxytryptamine receptor 2B)
- MALT1 (MALT1 paracaspase)
- HTR2C (5-hydroxytryptamine receptor 2C)
- CHRM2 (cholinergic receptor muscarinic 2)
- ADRA1B (adrenoceptor alpha 1B)
- HTR6 (5-hydroxytryptamine receptor 6)
- DRD3 (dopamine receptor D3)
- SLC6A2 (solute carrier family 6 member 2)
- CHRM3 (cholinergic receptor muscarinic 3)
- GFER (growth factor, augmenter of liver regeneration)
- ADRA2B (adrenoceptor alpha 2B)
- HRH1 (histamine receptor H1)
- CHRM4 (cholinergic receptor muscarinic 4)
- ADRA1D (adrenoceptor alpha 1D)
